Organism: Rattus norvegicus
Source: DrugCentral

Targets (19):
- Chrm1 (cholinergic receptor, muscarinic 1): pIC50 4.55; gpcr
- Chrm2 (cholinergic receptor, muscarinic 2): pIC50 4.55; gpcr
- Chrm3 (cholinergic receptor, muscarinic 3): pIC50 4.55; gpcr
- Chrm4 (cholinergic receptor, muscarinic 4): pIC50 4.55; gpcr
- Chrm5 (cholinergic receptor, muscarinic 5): pIC50 4.55; gpcr
- Chrna1 (cholinergic receptor nicotinic alpha 1 subunit): pKd 11; ion channel
- Chrna10 (cholinergic receptor nicotinic alpha 10 subunit): pKd 11; ion channel
- Chrna2 (cholinergic receptor nicotinic alpha 2 subunit): pKi 7.92; ion channel
- Chrna3 (cholinergic receptor nicotinic alpha 3 subunit): pKi 7.33; ion channel
- Chrna4 (cholinergic receptor nicotinic alpha 4 subunit): pKi 9.03; ion channel
- Chrna5 (cholinergic receptor nicotinic alpha 5 subunit): pKd 11; ion channel
- Chrna6 (cholinergic receptor nicotinic alpha 6 subunit): pKd 11; ion channel
- Chrna7 (cholinergic receptor nicotinic alpha 7 subunit): pKi 6.89; ion channel
- Chrna9 (cholinergic receptor nicotinic alpha 9 subunit): pKd 8.3; ion channel
- Chrnb1 (cholinergic receptor nicotinic beta 1 subunit): pKd 11; ion channel
- Chrnb2 (cholinergic receptor nicotinic beta 2 subunit): pKi 8.26; ion channel
- Chrnb3 (cholinergic receptor nicotinic beta 3 subunit): pKd 11; ion channel
- Chrnb4 (cholinergic receptor nicotinic beta 4 subunit): pKi 7.14; ion channel
- Kcnd3 (potassium voltage-gated channel subfamily D member 3): blocker; pIC50 7.4; ion channel

Compound: nicotine
